Organism: Gallus gallus
Source: Gene Ontology annotations
Aspect: molecular function
Evidence codes: IEA electronic annotation

Genes annotated directly (2):
- SLC27A1 (solute carrier family 27 member 1): enables, IEA
- SLC5A6 (solute carrier family 5 member 6): enables, IEA

GO term: biotin transmembrane transporter activity
Enables the transfer of biotin from one side of a membrane to the other. Biotin is cis-tetrahydro-2-oxothieno(3,4-d)imidazoline-4-valeric acid; the (+) enantiomer is very widely distributed in cells and serves as a carrier in a number of enzymatic beta-carboxylation reactions.
Identifier: GO:0015225
Parent terms: is a monocarboxylic acid transmembrane transporter activity; is a vitamin transmembrane transporter activity; is a sulfur compound transmembrane transporter activity
